Organism: Homo sapiens
Source: Enrichr library Rummagene transcription factors
Set type: gene sets mined from supplementary tables of open-access papers
Resource: https://rummagene.com/

Genes (26):
BHLHE40, CEBPD, CYSLTR2, ERBB2, FGF2, GLI2, GPNMB, HDAC10, HSPB8, IFNG, INPP5D, KIT, LYN, MAPK1, MC1R, NOTCH1, PDE4D, PIAS3, POU3F2, POU5F1, POU5F1B, RBPJ, TCF4, TGFB1, VSX2,
WNT5A

Gene list: PMC6224604-mmc5.xlsx-Sheet1-Supplementary Table S4 Potential Negative Loop Regulators Of MITF MITF
Study: PMC6224604
